Organism: Bos taurus
Source: Gene Ontology annotations
Aspect: biological process
Further genes annotated only to more specific terms: 409
Evidence codes: IBA biological aspect of ancestor; IEA electronic annotation; ISS sequence or structural similarity

Genes annotated directly (1):
- MAPKAPK3 (MAPK activated protein kinase 3): involved in, ISS; IBA; IEA

Genes annotated directly: involved in, IBA (9):
- LOC112442231 (metalloproteinase inhibitor 1-like)
- MAPKAPK2 (MAPK activated protein kinase 2)
- SELE (selectin E)
- SELL (selectin L)
- SELP (selectin P)
- TIMP1 (TIMP metallopeptidase inhibitor 1)
- TIMP2 (TIMP metallopeptidase inhibitor 2)
- TIMP3 (TIMP metallopeptidase inhibitor 3)
- TIMP4 (TIMP metallopeptidase inhibitor 4)

Genes annotated directly: involved in, IEA (15):
CD274 TRAF3IP2 LIFR IL6ST TMEM102 ALDH1A2 NFKBIZ OSMR PML IKBKE IL12RB2 SRF IL6R ITIH4 CXCL16

GO term: response to cytokine
Any process that results in a change in state or activity of a cell or an organism (in terms of movement, secretion, enzyme production, gene expression, etc.) as a result of a cytokine stimulus.
Identifier: GO:0034097
Synonyms: response to cytokine stimulus
Parent terms: is a response to peptide
Child terms with annotated genes: response to type I interferon (53); response to type II interferon (36); response to type III interferon (3); response to tumor necrosis factor (79); response to interferon-alpha (8); response to interferon-beta (14); response to interleukin-13 (5); response to macrophage colony-stimulating factor (4); response to interleukin-3 (2); response to erythropoietin (6); response to stem cell factor (2); response to interleukin-1 (46); response to interleukin-2 (6); response to interleukin-4 (9); response to interleukin-12 (9); response to interleukin-15 (7); response to interleukin-18 (5); response to interleukin-6 (17); response to interleukin-9 (4); response to interleukin-11 (1); cellular response to cytokine stimulus (393); response to granulocyte macrophage colony-stimulating factor (6); response to interleukin-17 (13); response to interleukin-8 (5); response to interleukin-7 (5); response to leukemia inhibitory factor (9); response to chemokine (70)
